GO term: spindle elongation
Species: Bos taurus
Database: Gene Ontology annotations
Description: The cell cycle process in which the distance is lengthened between poles of the spindle.
Identifier: GO:0051231
Parent terms: is a microtubule-based process; is a cell cycle process; part of spindle organization; part of nuclear chromosome segregation
Child terms with annotated genes: mitotic spindle elongation (4)
Aspect: biological process
Evidence codes: IBA biological aspect of ancestor

Genes annotated directly: involved in, IBA (4):
KIF11, KIF27, KIF3B, KIF3C

Further genes annotated to more specific terms (4):
KIF4A, AURKB, RACGAP1, MAP10
